# hsa-miR-103b

Organism: Homo sapiens
Source: Harmonizome dataset TargetScan Predicted Conserved microRNA Targets
Set type: microRNA
Association: target gene-microRNA associations predicted using conserved miRNA seed sequences
Measurement: association by computational motif search

Genes (88):
CFAP97D1 UBE2J1 C1orf87 ZDHHC9 DHRS9 IREB2 SATB1 SPAG1 AMMECR1L PPP1R3A VAMP3 RIPK4 NBEA CALCR ARFIP2 KCNIP2 FBXO34 FNTB CHURC1-FNTB TRIM2 RAPGEF2 NUCKS1 CCDC184 SPOPL RD3
SLC39A10 SEC63 MED13 SGCD MTUS1 MIGA1 HOXA11 KIAA1549 CUX2 ARHGAP42 AKAP19 FBXO28 CIPC SCML2 BACH2 PLPP3 HOXC8 CLMN CBLL1 ATG7 TMEM63C CCND1 LCOR SLCO3A1 PDZD2
CAMTA1 CELF2 WIPI2 RASSF8 MYO5A CACNA1B AK3 FGFR1 SYNPO2 XPO4 RUNX1T1 CADM2 FBXW2 ENPEP MEF2A UBR4 ZBTB7B HAPSTR1 FOXN3 CDK5R1 PDS5A KPNA4 HYCC2 STX3 FAM167A
GRIK3 CTNND1 TNRC6B FGF9 RAB11FIP1 ARHGAP5 ZNF704 DDHD1 IPPK FRMPD4 GRM5 TFCP2L1 NUFIP2

Link: http://www.targetscan.org/cgi-bin/targetscan/vert_70/targetscan.cgi?mirg=hsa-miR-103b
